Phenotype: normal protein localization to chromatin at protein coding gene
Species: Schizosaccharomyces pombe
Database: PomBase single-locus phenotype annotations
Description: A cell phenotype observed in the vegetative growth phase of the life cycle in which the localization of a protein to chromatin at one or more protein-coding genes is normal (i.e. indistinguishable from wild type).
Identifier: FYPO:0008250
Parent terms: is a normal protein localization to chromatin during vegetative growth

Genes whose perturbation gives this phenotype (2):
- htb1 (histone H2B Htb1): htb1-G52D (amino_acid_mutation, Not assayed or wild type, Chromatin immunoprecipitation experiment) PMID:38718864
- set1 (histone H3-K4 methyltransferase Set1): set1-F (fusion_or_chimera, Not assayed or wild type, Chromatin immunoprecipitation experiment) PMID:25356590; set1-nSETdelta (fusion_or_chimera, Knockdown, Chromatin immunoprecipitation experiment) PMID:25356590
